Organism: Mus musculus
Source: Mouse Genome Informatics, Mammalian Phenotype annotations of single-gene genotypes

Genes whose perturbation gives this phenotype (4):
- Ldb1 (LIM domain binding 1): Ldb1<tm1Lmgd>/Ldb1<tm1Lmgd> PMID:12490556
- Lmx1b (LIM homeobox transcription factor 1 beta): Lmx1b<tm1Rjo>/Lmx1b<tm1Rjo> PMID:17166916
- Pax2 (paired box 2): Pax2<tm1Mbu>/Pax2<tm1Mbu> PMID:10934015; Pax2<1Neu>/Pax2<1Neu> PMID:8943028
- Wnt1 (WNT family member 1): Wnt1<sw>/Wnt1<sw> PMID:8555108

Phenotype: absent midbrain-hindbrain boundary
absence of the midbrain-hindbrain domain of the embryonic brain that is comprised of the mesencephalic vesicle and the first rhombencephalic vesicle at early somitogenesis stages; normally, an organizing center located at the boundary patterns the midbrain and hindbrain primordia of the neural plate
Identifier: MP:0012133
Synonyms: absent isthmic organizer; absent isthmomesencephalic boundary; absent isthmus; absent isthmus organizer; absent MHB; absent midbrain-hindbrain organizer
Parent terms: is a abnormal midbrain-hindbrain boundary morphology
